# unc-55 (Nuclear hormone receptor unc-55)

Organism: Caenorhabditis elegans
Source: ChIP-Atlas target genes
Method: ChIP-seq peaks within 1 kb of the transcription start site, averaged over public experiments; at most 1,000 genes are listed

Genes ranked by mean peak score (1000):
mec-7 ttr-39 ttbk-5 cdc-48.1 C06A1.6 rpl-15 K11H12.8 K11H12.1 ska-3 rps-12 F55D12.6 rpl-3 spcs-3 K12H4.6 K12H4.5 K12H4.3 tasp-1 rnf-113 K01G5.10 mog-4 rpl-18A cyc-2.1 Y17G9B.5 rps-20 ekl-4
Y105E8A.14 eelo-2 tra-3 dld-1 nspg-9 rpl-35 fbxb-58 rab-18 par-2 kbp-4 cox-5A mig-5 cct-1 rpl-12 lin-54 iff-2 F54C9.14 rps-28 Y41D4B.4 set-21 rpl-7A rpl-37A bop-1 Y39B6A.43 W09C5.12
rfc-4 eef-1A.1 rpl-11.2 ttc-7 ddp-1 rps-19 hsr-9 swp-1 rpl-23 cct-8 Y55F3AR.2 mcrs-1 atp-1 cept-2 sco-1 C01F1.6 rml-4 jtr-1 Y77E11A.7 puf-9 atat-2 rps-3A ifet-1 ins-39 T27A8.7
plrg-1 sec-61.G F32D8.7 F32D8.13 Y87G2A.18 Y87G2A.1 ZK1248.17 H41C03.3 rpl-22 ify-1 set-16 drr-2 gpap-1 scpr-1 rbc-2 ndua-8 Y54F10AM.15 wapl-1 htz-1 Y105C5A.1272 Y105C5A.1268 nra-2 lin-53 rps-23 dpm-3
dnsn-1 C24H12.4 prp-19 emb-1 cnk-1 K10D2.5 ins-13 cmtr-1 tre-1 dad-1 eef-1G ctf-4 eif-3.C mdt-19 apb-1 mfsd-13.1 imb-1 eef-2 clsp-1 hsp-60 Y22D7AL.10 egg-5 gmps-1 cap-2 rpn-3
hsp-110 top-2 npp-3 B0511.11 seip-1 rps-10 tmem-39 rps-15A polh-1 F53A3.7 nos-3 Y53C12B.1 rcat-1 eif-3.B cox-6B nduc-2 Y71H2AM.20 mrpl-28 rpl-31 malt-1 ceh-38 sac-2 pdhk-2 lig-4 hat-1
akap-17A clk-2 M03C11.3 C07H6.2 tag-340 nhl-2 fau-1 rpl-39 C26F1.3 vps-39 rps-24 T07A9.14 serp-1.1 ntl-11 mif-3 F13G3.10 vps-60 F41E6.15 sms-2 arr-1 atp-3 F27C1.2 Y59A8B.24 mek-5 C37A2.8
tub-2 Y71G12A.5 cup-14 ndub-8 T26A8.4 pdtf-1 rpn-9 T06D8.9 lin-7 Y54G11A.9 Y54G11A.17 elof-1 rpb-3 pas-4 vps-32.1 icd-1 C56C10.7 swsn-3 gex-3 rps-15 F36A2.9 Y25C1A.8 wip-1 larp-1 cdk-7
mrps-7 Y57G11C.3 K09B11.4 hsp-90 C47E8.4 C47E8.11 pfd-1 F01G4.6 M02F4.2 H05C05.2 set-26 tsr-2 pqn-51 otub-2 eef-1B.1 aco-2 K11D12.14 F44E7.4 col-72 hsp-3 bag-1 C15H9.5 F36A2.7 cdc-6 acin-1
rps-17 enee-1 W05H12.4 C01A2.1 wdr-46 mrpl-37 lin-38 wee-1.3 Y53C12A.6 Y53C12A.11 tomm-20 ahsa-1 C01G10.7 dpy-23 hmgs-1 F25B4.4 rpl-35A farl-11 ZC204.13 icd-2 attf-2 F09G2.2 rsp-2 rsp-1 klp-18
cogc-2 C36B1.9 rpl-36A nuo-1 nbs-1 F08G2.5 C09H10.4 F48A11.4 rpl-41.2 rpl-41.1 gnrr-1 tmem-107 rps-26 pqn-59 epg-7 rpl-28 mrpl-49 zfyv-19 rpl-6 tbc-14 rde-4 dnj-9 cox-14 Y70G10A.4 F37F2.2
mrpl-45 fbxa-90 efl-1 Y119D3B.12 glit-1 dnj-14 trap-3 sec-61.B cct-7 T10B5.4 prp-8 bath-42 glr-6 cct-6 alh-9 nlp-4 F59C6.18 atp-2 C34E10.12 C34E10.10 pir-2 nhr-47 dnj-19 rpb-11 W01G7.4
rpl-34 ppm-1.H rsp-6 hyls-1 hpo-9 C33H5.13 W02D3.4 W02D3.13 spcs-2 mrg-1 hrpa-1 supr-1 dnj-28 tba-1 cox-5B cbp-1 wshc-2 smu-1 sqd-1 mrpl-15 ntl-2.1 vha-8 C17H12.2 spc-1 egl-30
C53H9.4 ZC506.1 rpl-14 F02E9.5 mtm-3 rab-7 mex-1 W03C9.5 sym-4 sri-5 rsr-1 rbd-1 pabp-2 marc-3 T23F6.3 vps-72 C17E4.11 rpt-2 aps-1 aipl-1 bet-2 fipr-17 Y48A6B.3 unc-16 frm-5.2
ZK1098.12 C27C12.4 C27C12.1 dnj-11 F38A5.2 set-4 fbxl-2 nrde-2 atad-3 K08F11.1 fust-1 misc-1 B0432.10 trap-2 ile-2 ruvb-2 T22D1.18 F59A6.11 rps-16 mut-15 fib-1 let-630 hcp-6 eel-1 vha-12
unc-85 F54H12.10 hrpu-2 mrpl-55 orc-5 cyb-1 agt-2 F09E5.3 gtbp-1 glt-3 K08F4.3 syf-2 rpl-38 K04G7.1 zwl-1 rpl-21 rab-5 nmat-2 hex-3 fbxb-85 dot-1.1 tmie-1 C14B9.10 Y94H6A.3 spas-1
hpr-17 F32A11.1 pafo-1 C55A6.7 npp-14 cel-1 bmy-1 F09E5.11 jhdm-1 rps-27A rsl-24D1 F17E5.2 Y53F4B.9 Y53F4B.11 T13C5.6 C14F11.7 txdc-9 popl-1 mrps-17 vps-22 C27F2.9 rpl-37.1 Y39G8B.2 cpsf-1 mec-6
rsp-4 ndx-6 rpl-5 col-38 usp-4 his-37 C50F4.6 zip-2 tba-2 C47B2.2 uggt-1 srpa-68 srh-16 dnj-13 F54D5.9 wve-1 T01A4.9 R06C1.4 rps-3 gpr-158 sna-3 cyn-3 cpt-2 C08F8.9 nol-10
cec-5 lin-9 T07F10.3 C26H9A.3 sec-24.1 Y73B6BL.29 tag-65 ccz-1 Y48G10A.2 eif-2Bbeta Y47H9C.8 pinn-1 hst-2 zfp-3 sor-3 pph-4.1 Y75B8A.31 C34C12.8 natc-1 dnj-22 vig-1 nbet-1 Y59E9AL.36 pbs-7 num-1
F39H11.1 hsp-6 C37H5.5 zyg-1 sam-4 ddl-1 F59E12.17 vbh-1 mrpl-17 Y54E10A.6 czw-1 F20D12.12 snr-4 hsp-1 clec-196 unc-55 mes-2 F09E5.8 snt-2 rps-29 mdh-2 F20H11.4 Y41E3.1 rplp-1 phb-1
rpl-27A ima-2 clu-1 prp-40 pola-1 cdk-5 Y47D3A.1 Y17G7B.18 npp-8 ubc-7 let-70 klc-1 atg-7 simr-1 C06A5.3 ccar-1 fdx-2 Y73F8A.26 cnnm-2 R04E5.9 rps-13 nfx-1 daf-14 vha-15 E01B7.2
C06H5.8 exos-3 cgh-1 C07H6.9 sap-140 eef-1A.2 rps-4 Y43B11AR.3 tim-1 Y75B8A.23 nfki-1 abcf-2 T27E9.2 wwp-1 nhr-142 F44E7.9 evl-14 dcn-1 smc-5 mrpl-47 egl-3 ubq-2 sec-15 frg-1 ZK1010.2
C28G1.2 sucl-1 T26G10.1 pqn-41 haf-3 F57A10.2 B0524.6 drap-1 nhr-49 rbm-39 ndk-1 atg-3 cert-1 wrt-5 usp-39 pcn-1 nep-18 R04F11.5 R04F11.2 ppm-1.A C49A9.10 F10E7.2 apa-2 prcc-1 C39E9.12
meic-1 snrp-3 pcaf-1 rpl-9 lpd-7 tag-281 tag-280 lin-23 K01A2.10 ahcy-1 rpl-10a Y71F9AL.9 mppb-1 fem-3 cdk-11.2 C26B2.7 zip-4 nol-58 F53C11.5 npl-4.1 R11.4 ndab-2 B0205.9 lam-1 W03F8.4
Y57G11C.22 nucb-1 Y43F8B.2 unc-108 phb-2 rpl-17 eif-3.E aps-3 Y48G8AL.7 B0511.17 sdha-1 rbm-5 mrpl-23 fars-1 Y32B12B.2 Y32B12B.1 T08B2.15 F13H8.2 rpl-13A lias-1 chmp-7 snr-6 Y49E10.16 ZK1010.10 C14A11.9
gldi-8 atx-2 ecps-1 Y18D10A.4 dhhc-3 klp-13 rpsa-1 rbg-3 B0393.8 aagr-3 Y20F4.8 rab-14 nipi-3 vps-37 thoc-7 rps-27 rpl-29 pbs-1 K08D12.3 picd-1 B0513.4 cyc-1 vha-1 sqv-3 citk-1
C02B10.3 lin-36 nduf-11 nola-3 phm-2 osgn-1 Y34D9A.8 ppm-1.G dagl-2 alh-11 Y97E10AR.1 T17H7.7 spk-1 rheb-1 B0464.9 npl-4.2 eif-3.L nhx-5 sti-1 rps-21 mcm-3AP unc-37 syx-5 F55A11.1 sir-2.2
scpl-3 ccb-1 mcd-1 unc-14 rnf-1 ints-1 rpl-4 B0041.8 Y71G12B.35 smr-1 mak-2 klp-11 fkb-6 F31D4.2 F20C5.11 ego-2 Y53H1C.3 W04C9.4 snrp-40.1 F08G12.3 epn-1 fzr-1 dnc-2 Y41D4A.6 Y41D4A.4
dnbp-1 K11D2.4 pash-1 brc-1 acs-19 F22D6.9 F22D6.8 prmt-1 cdkr-3 F16B12.6 chd-7 pdi-6 nurf-1 kbp-3 F53C3.6 ptc-1 praf-3 nap-1 hel-1 C26D10.4 unc-115 lin-66 W04C9.6 W04C9.2 npp-18
immt-1 hif-1 vps-51 lin-35 ppm-2 rpn-12 rad-23 mrp-2 unc-80 mpc-1 taf-12 rpl-19 lmtr-3 atp-5 strt-7 miz-1 W02B3.3 tag-30 pak-2 let-92 ech-2 C45B11.9 C45B11.8 mrpl-40 kin-29
attf-3 F54C4.4 smg-8 ddx-17 aip-1 F59E12.6 F59E12.15 set-25 dnj-10 szy-20 pqn-70 pkhm-2 C18E9.5 mev-1 ced-9 T07C4.12 K04F10.7 imb-3 B0303.4 F40B5.2 F02C12.3 R05H5.3 K05C4.7 npp-12 mrps-21
jmjd-1.2 T23H2.3 F29B9.11 imp-2 enpl-1 daf-15 nssp-45 C18B2.4 ears-2 uncp-18 sqv-6 Y50D4C.6 Y48C3A.20 csb-1 F53H4.4 C55A6.11 R07E4.5 R07E4.3 F46H5.2 Y62F5A.12 xnd-1 madf-11 wdr-37 ubc-6 aka-1
F58D5.5 lsy-13 gtsf-1 swsn-6 perm-3 mrck-1 hsp-12.3 F38E11.9 H35B03.2 F48G7.4 ran-1 dkc-1 idpp-15 ZC21.10 sop-2 riok-1 mdf-2 nduv-3 Y39E4B.6 sup-35 col-71 Y49F6B.2 Y48A6C.4 rpb-8 rars-1
slc-25A42 rae-1 mrpl-12 cfim-1 Y39A1A.22 Y39A1A.21 Y39A1A.20 hlh-11 T10B5.3 maa-1 aps-2 C18D11.3 exo-1 ucr-1 ddx-15 isy-1 nhr-8 mrps-24 mrpl-1 emc-6 asb-2 rbm-25 W04D2.4 T28H10.1 prel-3
vps-33.1 sdz-1 ran-5 R12C12.6 F54D10.5 Y37F4.7 sec-3 ogt-1 unc-116 arp-11 thum-1 cbpl-1 T10E9.8 T10E9.2 eif-3.J nhx-8 ubr-4 ssb-1 F44E2.9 F44E2.8 mcm-7 hpo-18 figl-1 ztf-7 nduf-2.2
dlc-1 pole-3 rab-19 dbt-1 Y62E10A.23 Y62E10A.20 nol-56 pqbp-1.1 unc-40 rgs-1 npp-7 F33H2.8 F33H2.3 F13A7.14 H14E04.2 metl-1 ZK632.11 ZK632.10 ngat-1 edc-4 Y56A3A.7 E03H4.8 rpl-18 psf-1 dtmk-1
R53.4 urm-1 taf-11.3 ccdc-12 Y69A2AR.18 Y20F4.4 C09H10.5 F21D5.7 F21D5.6 rpl-13 spn-4 spe-39 F56A8.3 trr-1 lrk-1 cox-4 C47D12.2 clec-9 cav-2 micu-3 algn-5 Y45G5AM.9 tmem-208 ran-4 aha-1
C25A1.15 tmed-10 rps-11 nhr-48 hrpr-1 Y39G10AR.11 T02E1.2 rps-9 lsm-1 F10D7.5 gclm-1 gad-1 erfa-1 acy-1 rps-5 Y59C2A.3 F31E3.6 nprt-1 lin-5 sly-1 sip-1 rps-25 tif-1A nhr-1 ZC13.1
Y54F10AR.1 xbp-1 mdt-1.2 gsp-2 tag-124 nkb-3 E02H1.1 gcn-1 cye-1 tin-9.2 exos-4.1 dli-1 scc-1 rpn-5 M163.11 F07H5.13 rps-7 npr-23 spin-4 rsp-3 unc-59 W09C5.1 cap-1 acs-13 D2024.5
D2024.4 F10E9.7 F10E9.5 F10E9.4 F09C8.2 F18H3.1 ubc-9 rsp-7 lact-3 snu-13 F29B9.7 F29B9.5 pod-2 W09B6.4 utp-20 sas-5 rpb-12 piit-1 mics-1 lpd-9 erh-1 daf-10 aly-2 siah-1 rgs-6
